# Mesenchymal stem cell, Pulmonary aorta

Organism: Mus musculus
Source: CellMarker 2.0
Tissue: Pulmonary aorta
Condition: normal

Marker genes (2):
- Atxn1 (ataxin 1): reported as Sca1; experiment (PMID 31087498)
- Thy1 (thymus cell antigen 1, theta): reported as CD90; experiment (PMID 31087498)

Cell Ontology: CL:0000134
Papers: Perivascular adipose tissue-derived stromal cell contribute to vascular remodeling during aging. Aging cell 2019 (PMID 31087498)
